Disease: toxic pneumonitis
Species: Homo sapiens
Database: Rat Genome Database disease ontology annotations
Description: A pneumonia that is an acute inflammation of the lungs induced by inhalation of metal fumes or toxic gases and vapors. It is a sentinel health event (occupational) associated with exposure to ammonia (refrigeration, fertilizer, and oil refining industries), chlorine (alkali and bleach industries), nitrogen oxides (silo fillers, arc welders, and nitric acid industry), sulfur dioxide (paper, refrigeration, and oil refining industries), cadmium (processors and cadmium smelters), trimellitic anhydride (plastics and organic chemical synthesis), and vanadium pentoxide (boilermakers). The two types of pulmonary agents are central and peripheral. Central pulmonary agents, for example, ammonia, are water soluble irritants that injure the upper airways. Peripheral pulmonary agents, for example, phosgene, NOx, and PFIB, are slightly water soluble irritants that injure the alveolar-capillary membranes. Chlorine has both central and peripheral effects.
Identifier: DOID:551
Synonyms: acute chemical fume pulmonary edema; acute chemical pulmonary edema
Parent terms: is a pneumonia
Evidence codes: ISO sequence orthology

Genes annotated directly (11):
- IL6 (interleukin 6): treatment, ISO PMID:31295064
- IL10 (interleukin 10): treatment, ISO PMID:31295064
- VCAM1 (vascular cell adhesion molecule 1): treatment, ISO PMID:31295064
- CXCL1 (C-X-C motif chemokine ligand 1): treatment, ISO PMID:17496165; ISO PMID:31295064
- TNF (tumor necrosis factor): treatment, ISO PMID:31295064
- SELP (selectin P): treatment, ISO PMID:31295064
- CX3CL1 (C-X3-C motif chemokine ligand 1): treatment, ISO PMID:31295064
- CXCR2 (C-X-C motif chemokine receptor 2): treatment, ISO PMID:17496165
- CXCL2 (C-X-C motif chemokine ligand 2): treatment, ISO PMID:17496165; ISO PMID:31295064
- CCL2 (C-C motif chemokine ligand 2): treatment, ISO PMID:31295064
- CCL5 (C-C motif chemokine ligand 5): treatment, ISO PMID:31295064
